Organism: Mus musculus
Source: Mouse Genome Informatics, Mammalian Phenotype annotations of single-gene genotypes

Genes whose perturbation gives this phenotype (7):
- Brinp1 (bone morphogenic protein/retinoic acid inducible neural specific 1): Brinp1<tm1.1Pib>/Brinp1<tm1.1Pib> PMID:27042284
- Camk2a (calcium/calmodulin-dependent protein kinase II alpha): Camk2a<tm1.1Oyam>/Camk2a<tm1.1Oyam> PMID:19515929
- Cyp19a1 (cytochrome P450, family 19, subfamily a, polypeptide 1): Cyp19a1<tm1Esi>/Cyp19a1<tm1Esi> PMID:14561933
- Ldlr (low density lipoprotein receptor): Ldlr<tm1Her>/Ldlr<tm1Her> PMID:15207278
- Lrrc7 (leucine rich repeat containing 7): Lrrc7<tm1.1Mabk>/Lrrc7<tm1.1Mabk> PMID:22072671
- Nfix (nuclear factor I/X): Nfix<tm1.1Rmg>/Nfix<+> PMID:30503862
- Reln (reelin): Reln<rl>/Reln<+> PMID:25845740

Phenotype: abnormal short-term spatial reference memory
anomaly in the short-term memory for spatial location information that is established during the first few minutes after training or an encounter at that location
Identifier: MP:0008431
Synonyms: abnormal short term spatial reference memory; abnormal short-term SRM
Parent terms: is a abnormal spatial reference memory
